# OV-56

Organism: Homo sapiens
Source: Harmonizome dataset COSMIC Cell Line Gene CNV Profiles
Set type: cell line
Association: gene-cell line associations by copy number variation of gene across cell lines
Measurement: copy number variation by microarray

cell line derived from ovary (Cancer Cell Line Encyclopedia)

Low copy number (2):
NSFP1, ARL17A
